histone H2B C-terminal K residue ubiquitin ligase activity
Candida albicans SC5314, Gene Ontology annotations

Catalysis of the transfer of a ubiquitin molecule to a histone 2B at the conserved C-terminal lysine (K) residue. The last K residue is at position 119 in fission yeast, 123 in budding yeast, and 120 in mammals.

Identifier: GO:0140850
Synonyms: histone H2B conserved C-terminal lysine ubiquitin ligase activity; histone H2B-K120 ubiquitin ligase activity; histone H2BK120 ubiquitin ligase activity; histone ubiquitin ligase activity (H2B-K120 specific)
Parent terms: is a histone H2B ubiquitin ligase activity
Aspect: molecular function
Evidence codes: IMP mutant phenotype

Genes annotated directly (1):
- BRE1 (E3 ubiquitin-protein ligase): enables, IMP PMID:33010070
